Organism: Homo sapiens
Source: TargetScan Human 7.2
Method: predicted from conserved seed matches in 3' UTRs; 8mer sites are usually the strongest, then 7mer-m8 and 7mer-A1

Predicted targets whose best site is 7mer-a1 (211):
PGCKA1, VPS37B, DIS3, TENT5A, SPSB4, FMR1, MAP3K1, NEMP1, DUSP6, ZNF148, JMY, SCN5A, VAV3, SNTB2, B4GALT6, HNRNPR, TMEM170A, ADAMTS14, SVIP, ST18, CDK19, GPC1, ATXN7, ACVR2B, FGF14,
KNOP1, ELAVL4, RYR2, PKP4, RASSF3, SCRT2, HCN1, ZCCHC8, ACVR2A, HYCC2, TAF5L, RASGEF1A, TACC2, DPYSL4, TNFRSF1B, RBAK, TAOK1, RAB6B, PPP2CA, IL1RAPL1, TMEM170B, BTN3A1, MAF, STX6, FAT4,
SGIP1, RFX5, AGO4, POLR3H, SP9, TMED9, SEPTIN11, SUN1, PSMB5, ZBTB38, LGI2, MIGA1, CELSR2, ANGPT2, SORCS2, GAB4, RNF144A, TMEM135, ST6GALNAC6, PPP1R37, SLC23A2, DKFZP779J2370, RASL10B, UBR7, ABCC5,
PIK3C2B, ZKSCAN5, RAB3C, CCBE1, AKT3, YOD1, ZNF236, UBASH3B, TSPAN12, AMER2, TRIM5, KATNIP, ELOVL4, PGP, CPEB4, ABI2, ZBTB37, BPNT2, SLC24A2, DNAJC14, STIMATE, TET3, RBM24, TRIB2, GINS4,
PI4K2B, IPMK, SEL1L, TMCC2, ATXN3, TMEM132E, PSME3, CPM, KDM7A, LURAP1L, HIPK3, ETV3, GXYLT1, MAP3K3, QKI, SRF, HNF4G, AKAP1, FOXN3, DUSP7, SCRT1, CBFB, GRK5, HRK, FAM234B,
GAB2, CORO2B, CECR2, USP38, MOCS1, KCNC2, PHACTR3, EEF1G, NOL4L, WDR1, KLF3, RIT1, GLTP, ZNF281, ATL2, FUT1, ZDHHC7, BTN2A1, NUMBL, ASXL3, ECE1, GOLGA5, FRAS1, HOXD1, RASA2,
CLDN12, ARCN1, ADAMTS15, MYO1E, TSPAN14, ZNF12, PEAK1, YIPF6, ZDHHC9, PROX1, PPP1R9B, CCNJL, ASB4, SMAD2, ZFP62, ERCC6, TDG, RASAL2, NEDD9, PPM1H, REEP3, APC, NRG3, PCNX1, FAM174B,
FGFR2, LPAR4, DNAL4, BRSK2, BCL2L2, SP1, SNX18, B4GALNT3, FOXQ1, ITGA1, YES1, MAPK1IP1L, MGAT4A, SHTN1, CDS2, GRHL1, RGS7BP, MEF2D, PAK3, STXBP5L, ESRRG, BRWD1, RHOBTB2, SH2B3, ACOT13,
DAGLA, DAZAP2, NAA40, NR5A2, RALGPS2, DCP1A, CTDSP2, QSOX2, TGFBR1, ADAM9, PHF20

Predicted targets whose best site is 7mer-m8 (346):
KCTD21, BLZF1, PPP2R1B, FAM78A, SPATS2, CSNK2A1, PRSS35, RNASEH2C, HIF1AN, CPNE2, RNF144B, SH3BP4, SBNO1, SLC7A6, TMEM198, CCDC85C, RS1, FAM53C, ZFYVE1, DPP9, RIPOR2, AGGF1, DCTN1, BRPF1, SNX27,
RIN3, SLC25A15, KCNH3, BCAT1, CD248, CD300LF, ZSWIM4, DNAJB1, PPP2R5C, OTUB2, CSRNP1, EIF5A2, MFN1, C4orf54, PTH1R, ZFHX2, MSL1, CEP85, SREBF2, SLC31A1, SMG5, SLC7A1, BDH1, GJC1, PTPRU,
PTPN1, BSN, IPPK, LUZP1, MTUS2, PHOX2B, KCNJ12, UBTD1, MEGF9, CBX7, RFFL, SATB2, LHX9, CSRNP3, IFFO1, TP53INP1, UBE2W, STOX2, SOX11, MAPK10, H6PD, DNAJB5, MTMR3, HNRNPUL2, SIT1,
ZNF652, RIMKLA, ALPK3, LNPEP, KCNB1, EDC3, TADA2B, ERBB4, AGO2, SYT7, CDK16, ADAM11, IFNG, KCNH1, NUP50, PCDH1, UBE2J1, PRDM1, SLC16A6, CHAMP1, CDKN2B, ANO6, ZNF710, PCGF6, TMEM87B,
COPZ1, ATG4D, CORO1C, DVL3, NATD1, RREB1, PTPN18, AKAP19, NCOR2, MAPK14, LIMD2, SLC66A2, USP37, LIMK1, ZBTB47, LVRN, PDE7A, AHSA2P, MMP11, SEMA4F, MLX, RFX3, FBXO10, RPS6KA1, ATOH8,
NEO1, MORC2, ONECUT2, TEF, SYT2, BRD4, ZNF570, RHOT2, ZNF76, PAN2, CACNG2, OVOL1, PLEKHM3, B4GALT1, SORT1, BTG2, UVRAG, WIZ, SIRT7, TSKU, FAM131B, HMGB3, ABHD3, TMEM123, CREB1,
RAB8B, CNTNAP5, DNAL1, FBXO45, ABAT, PPM1A, SCLY, OAZ2, EPOR, EMID1, FAM43B, GPC6, SLC38A9, ADAM17, IL16, HAPLN1, KCNH4, DIS3L2, FHAD1, SLC25A35, MEGF8, ANKRD13B, MKNK2, SLC4A4, TMEM168,
SCD, DICER1, ANKRD44, ZNF618, ETV6, IER2, SHISAL1, NFIC, ANTXR2, GDF11, THRA, VANGL2, BORCS6, ACSL6, ALDH1A3, SULT4A1, SAMD14, KPNA6, PHC2, CCDC71L, PRRC1, DAAM2, TLCD5, MAPRE2, EIF4EBP1,
ARHGEF1, GRIN2A, LIFR, TBX4, PTAR1, RASGRF1, IKZF4, TIMM17B, RNF121, RBFOX2, ATXN1L, KCNJ9, SOX12, NUDC, NDRG3, SLC27A4, GREB1L, ATP13A3, B3GALNT2, IL6R, TSHZ2, STC1, USP12, MIB1, DRD2,
ZC3H12B, MTUS1, TIFAB, PIP4K2B, TBC1D22B, RAD54L2, CAMSAP3, KHNYN, EPHA7, PTPRF, GMIP, RETREG3, PHYHIP, TLK2, MAPK8IP2, FAM222B, ITGA9, GRB10, DDX42, SCARF2, RAB3D, ENSG00000267618, GOPC, ASB6, OPALIN,
ATP10D, SHISA6, NHSL2, BCLAF3, VWC2, LPCAT4, FGFR1, TMEM161B, AKAP13, SLCO2A1, LAS1L, PPP1CA, AL626787.1, ZNRF3, KLC2, IGSF11, KCNH7, SUSD6, GDNF, ELOVL6, FAM135B, ITGA7, TMEM229B, MAP2K7, SLC25A53,
NT5DC1, ASXL2, PAX9, PARP11, DUSP3, CNNM1, PLCG1, GPR153, ADD2, DENND6A, ZC3H11A, EDEM1, MEIS2, MARK2, ELOVL1, PLEKHA8, KIAA0319L, MAMDC2, MBNL3, ATXN7L3, ABL2, RHOQ, CRTC1, GALNT7, RAPGEF4,
SLC17A7, TET2, NRM, CIBAR2, COL11A2, FAM89B, MTF1, MSRB3, ZNF473, DOCK3, KLF16, WIPF2, LPP, ENTPD4, GRSF1, TRAPPC6B, USP46, TANC2, SUV39H2, IKZF3, SLC35C1, CNNM2, KCNS3, ESYT1, GPALPP1,
CPEB3, SMCR8, IP6K1, NAIF1, BCL2L12, RP11-17M16.1, CASTOR2, GGT7, ENTPD1, ARF3, COPS7B, GSTM5, SRGAP2, PET100, FAM107B, RBM7, USP45, HMGCR, BMPR2, FAABTP, SCARF1

Predicted targets whose best site is 8mer (374):
ABHD6, ABTB1, AC140061.12, ACACB, ACER2, ACHE, ACTMAP, ACVR1C, AIFM1, AIRIM, AKT1S1, ANAPC16, ANKRD33B, ANKRD50, ANO3, ANPEP, APOC4, APOL3, AREL1, ARFGEF3, ARID3A, ARID3B, ARSI, ASIC1, ATXN1,
BAG4, BAK1, BAP1, BAZ2A, BCL2, BIN2, BLTP3B, BMF, BMPR1B, BNIP2, BTN2A2, C10orf105, C19orf38, C1orf210, C6orf47, CACNB1, CACNB3, CAMK4, CASP2, CCNJ, CD34, CDC37L1, CDC42BPG, CDC42SE1, CDH5,
CDR2L, CGN, CGREF1, CHTF8, CLIP2, COL4A3, CORO2A, CPSF6, CRAMP1, CRB2, CYB5D1, CYP24A1, CYTH1, DAAM1, DDB2, DGAT1, DHX33, DIRAS1, DPF2, DPH2, DRAM2, DTX4, DUS1L, DYRK2, E2F2,
E2F3, EAF1, EBF4, EIF1AD, EIF2B5, ELAC2, ELL, ENPEP, ENPP1, ERBB2, ERBB3, ESRRA, ETS1, EVA1A, EXO5, FAM169BP, FBXW4, FLOT2, FNDC3B, FOSL2, FOXD2, FOXK2, FRMD5, FUT4, G3BP1,
GALNT14, GCNT1, GDPD5, GFOD2, GFUS, GGA2, GK5, GLB1L2, GLIS2, GPC4, GPR107, GTPBP2, HCN3, HCN4, HDDC3, HIC2, HINFP, HK2, HMGN3, HOXB3, HOXD9, HTR6, IER3IP1, IKBKG, INO80D,
INTS15, INTS7, IRF4, IST1, ITGA8, JADE2, KCNA1, KCNC3, KCNIP3, KCNJ6, KCNK10, KCTD15, KDM4B, KIF18B, KLF13, KLHL24, KLHL31, KLHL6, KMT5C, KNCN, LBH, LCLAT1, LCOR, LEP, LFNG,
LIN28A, LIN28B, LIPA, LOXL1, LRFN2, LRP4, LRRC10B, LRRC8B, LYPD6, M6PR, MAN1B1, MAP3K10, MAP3K11, MAP3K9, MAPK12, MAVS, MBD1, MBOAT2, MCL1, METTL24, MFHAS1, MIDEAS, MLF2, MRPL17, MSI1,
MXD4, MYO18A, MYO9A, MYT1, NAA25, NBEAL2, NCAN, NCKAP5L, NCLN, NECAB3, NEK10, NEU1, NFIB, NHSL3, NIBAN2, NIN, NIPA1, NIPAL4, NKAPD1, NKIRAS2, NLRC5, NPL, NR6A1, NRXN1, NUP210,
NXF1, OGFR, OLFML2A, ORC2, OSBPL9, PACS2, PAFAH1B1, PARM1, PCSK7, PCTP, PDK3, PELI2, PGAP3, PLAGL2, PLXNA1, PMM2, PODXL, PPAT, PPME1, PPP1R12B, PPP4R3A, PPT1, PRKAA2, PRMT2IP, PRXL2A,
PSMB8, PSMB9, PSTPIP2, PTRH2, RAB22A, RAB3IP, RABEP2, RAF1, RAP1A, RAPGEF5, RAPGEFL1, RASGRF2, RBM20, RBM38, RCN3, REST, RETREG2, RFXANK, RND2, RNF168, RNF217, RNF44, RORA, RORB, RUFY3,
RUSC2, RYBP, RYK, SACK1F, SAMD10, SANBR, SARM1, SCARB1, SCARB2, SCN2B, SCN4B, SCUBE3, SELENON, SEMA4B, SEMA4C, SEMA4D, SERTAD3, SESTD1, SFT2D2, SGO1, SGPL1, SGSM2, SH3BP5L, SH3TC2, SIM1,
SIRAL2, SLC26A6, SLC35A4, SLC35G1, SLC39A13, SLC39A9, SLC46A3, SLC4A10, SLC4A8, SLC60A2, SLC67A2, SLC68A1, SLC6A17, SLC8A2, SLCO2B1, SLITRK6, SMG1, SMURF1, SNAP29, SOCS4, SPTBN2, SRRM3, SSTR3, ST6GAL1, ST8SIA4,
STARD13, STAT3, STMN3, STX7, SUV39H1, SWSAP1, SYVN1, SZRD1, TAF9B, TAFAZZIN, TAT, TBC1D1, TBC1D16, TBC1D8B, TGOLN2, THEMIS2, THY1, TLE3, TMBIM6, TMED1, TMEM120B, TMEM86A, TMTC2, TNFAIP3, TNFAIP8,
TNFSF4, TOMM40, TOR2A, TRAF6, TRIAP1, TRIM71, TRPS1, TSEN54, TSNARE1, TTC7A, TTPA, TXNDC16, TXNRD1, TYSND1, UBE2G1, UBE2L3, UBE2R2, UBN1, UCK2, ULK3, USP2, VANGL1, VCPIP1, VDR, VPS36,
VPS4B, VSIR, VTCN1, WARS1, WDR31, XKRX, YWHAG, ZBTB34, ZBTB7A, ZC3H7B, ZNF304, ZNF385A, ZNF395, ZNF460, ZNF512B, ZNF624, ZNF691, ZNF699, ZNF704, ZNF792, ZNF827, ZSCAN29, ZSWIM5, ZSWIM6

microRNA family: miR-125-5p
